Organism: Drosophila melanogaster
Source: Gene Ontology annotations
Aspect: biological process
Evidence codes: IBA biological aspect of ancestor; IDA direct assay; IEA electronic annotation; ISS sequence or structural similarity

Genes annotated directly (8):
- CG15651 (uncharacterized protein): involved in, IBA
- tw (twisted): involved in, IDA PMID:15271988; IDA PMID:19969597; IBA; IEA
- CG3253 (uncharacterized protein): involved in, IBA
- Tmtc2 (Transmembrane O-mannosyltransferase targeting cadherins 2): involved in, ISS; IBA; IEA
- Tmtc4 (Transmembrane O-mannosyltransferase targeting cadherins 4): involved in, ISS; IBA
- rt (rotated abdomen): involved in, IDA PMID:15271988; IDA PMID:19969597; IBA
- Tmtc3 (Transmembrane O-mannosyltransferase targeting cadherins 3): involved in, ISS; IBA; IEA
- Tmtc1 (Transmembrane O-mannosyltransferase targeting cadherins 1): involved in, ISS; IBA

Complexes and other annotated entities (1):
- POMT1-POMT2 O-mannosyltransferase complex: involved in, IDA PMID:19969597

GO term: protein O-linked glycosylation via mannose
A glycoprotein biosynthetic process starting with the covalent linkage of a mannose via an alpha-glycosidic bond to the oxygen atom of a serine or threonine side chain in a protein, which can be further elongated with the sequential addition of sugar units resulting in the formation of a protein O-linked glycan.
Identifier: GO:0035269
Synonyms: protein amino acid O-linked mannosylation
Parent terms: is a protein O-linked glycosylation
